Organism: Drosophila melanogaster
Source: FlyEnrichr library GO Biological Process 2018
Set type: genes annotated to a Gene Ontology biological process

Genes (21):
Act87E Bap55 Brd8 CG31917 CG5815 Chd1 Chrac-14 dom E(Pc) Gas41 Hat1 HipHop Ing3 MRG15 MrgBP Nasp Nipped-A pont rept Tip60 YL-1

Gene list: histone exchange (GO:0043486)
